# regulation of protein secretion

Organism: Bos taurus
Source: Gene Ontology annotations
Aspect: biological process
Evidence codes: IBA biological aspect of ancestor; IEA electronic annotation; ISS sequence or structural similarity

Any process that modulates the frequency, rate or extent of the controlled release of a protein from a cell.

Genes annotated directly (5):
- DNAJC1 (DnaJ heat shock protein family (Hsp40) member C1): involved in, IEA
- KRT20 (keratin 20): involved in, ISS; IEA
- RHBDF1 (rhomboid 5 homolog 1): involved in, IEA; IBA
- RHBDF2 (rhomboid 5 homolog 2): involved in, IBA
- SIRT6 (sirtuin 6): involved in, IEA

Further genes annotated to more specific terms (95):
- ARF6 (ADP ribosylation factor 6)
- APOE (apolipoprotein E)
- CDK16 (cyclin dependent kinase 16)
- FGG (fibrinogen gamma chain)
- ABCG1 (ATP binding cassette subfamily G member 1)
- PPID (peptidylprolyl isomerase D)
- MCU (mitochondrial calcium uniporter)
- PICK1 (protein interacting with PRKCA 1)
- GOLPH3L (golgi phosphoprotein 3 like)
- TGFB1 (transforming growth factor beta 1)
- FOXO1 (forkhead box O1)
- IRS2 (insulin receptor substrate 2)
- TRPM5 (transient receptor potential cation channel subfamily M member 5)
- CHGA (chromogranin A)
- NLGN2 (neuroligin 2)
- RFX6 (regulatory factor X6)
- PIM3 (Pim-3 proto-oncogene, serine/threonine kinase)
- A0A3Q1MJG2
- CD200 (CD200 molecule)
- CACNA2D1 (calcium voltage-gated channel auxiliary subunit alpha2delta 1)
- INHBB (inhibin subunit beta B)
- DPH3 (diphthamide biosynthesis 3)
- DRD3 (dopamine receptor D3)
- INS (insulin)
- MTNR1B (melatonin receptor 1B)
- GCG (glucagon)
- MYO18A (myosin XVIIIA)
- SYT7 (synaptotagmin 7)
- F2RL1 (F2R like trypsin receptor 1)
- IL6 (interleukin 6)
- POFUT3 (protein O-fucosyltransferase 3)
- GPER1 (G protein-coupled estrogen receptor 1)
- ZC3H11A (zinc finger CCCH-type containing 11A)
- IGF1 (insulin like growth factor 1)
- SLC9B2 (solute carrier family 9 member B2)
- NNAT (neuronatin)
- IL1B (interleukin 1 beta)
- CCL5 (C-C motif chemokine ligand 5)
- ADCY5 (adenylate cyclase 5)
- NR1D1 (nuclear receptor subfamily 1 group D member 1)
- FKBP1B (FKBP prolyl isomerase 1B)
- IRS1 (insulin receptor substrate 1)
- BRSK2 (BR serine/threonine kinase 2)
- RAC1 (Rac family small GTPase 1)
- DNM1L (dynamin 1 like)
- GHRH (growth hormone releasing hormone)
- SSTR5 (somatostatin receptor 5)
- NR1H4 (nuclear receptor subfamily 1 group H member 4)
- DRD4 (dopamine receptor D4)
- KCNB1 (potassium voltage-gated channel subfamily B member 1)
- ANKRD1 (ankyrin repeat domain 1)
- PDX1 (pancreatic and duodenal homeobox 1)
- EFNA5 (ephrin A5)
- F2R (coagulation factor II thrombin receptor)
- BAIAP3 (BAI1 associated protein 3)
- PPP3CB (protein phosphatase 3 catalytic subunit beta)
- ANG (angiogenin, ribonuclease, RNase A family, 5)
- HNF4A (hepatocyte nuclear factor 4 alpha)
- TMED10 (transmembrane p24 trafficking protein 10)
- ALOX5 (arachidonate 5-lipoxygenase)
- C1QTNF3 (C1q and TNF related 3)
- IER3IP1 (immediate early response 3 interacting protein 1)
- SRRM3 (serine/arginine repetitive matrix 3)
- CACNG4 (calcium voltage-gated channel auxiliary subunit gamma 4)
- MLXIPL (MLX interacting protein like)
- GCK (glucokinase)
- SIRT4 (sirtuin 4)
- OPRM1 (opioid receptor mu 1)
- ABCC8 (ATP binding cassette subfamily C member 8)
- RSAD2 (radical S-adenosyl methionine domain containing 2)
- SERGEF (secretion regulating guanine nucleotide exchange factor)
- ADCY8 (adenylate cyclase 8)
- GPLD1 (glycosylphosphatidylinositol specific phospholipase D1)
- UCN3 (urocortin 3)
- ADRA2A (adrenoceptor alpha 2A)
- SLC25A22 (solute carrier family 25 member 22)
- DRD2 (dopamine receptor D2)
- CLOCK (clock circadian regulator)
- POFUT4 (protein O-fucosyltransferase 4)
- BLK (BLK proto-oncogene, Src family tyrosine kinase)
- OR51E2 (olfactory receptor family 51 subfamily E member 2)
- NEUROD1 (neuronal differentiation 1)
- ABCA12 (ATP binding cassette subfamily A member 12)
- G6PC2 (glucose-6-phosphatase catalytic subunit 2)
- PTPN23 (protein tyrosine phosphatase non-receptor type 23)
- HMGCR (3-hydroxy-3-methylglutaryl-CoA reductase)
- CELA2 (chymotrypsin like elastase 2)
- ERP29 (endoplasmic reticulum protein 29)
- IFNG (interferon gamma)
- FRMD4A (FERM domain containing 4A)
- GIP (gastric inhibitory polypeptide)
- GHRL (ghrelin and obestatin prepropeptide)
- TGFB2 (transforming growth factor beta 2)
- UQCC2 (ubiquinol-cytochrome c reductase complex assembly factor 2)
- NR1H3 (nuclear receptor subfamily 1 group H member 3)

Identifier: GO:0050708
Parent terms: is a regulation of protein transport; is a regulation of secretion by cell
Regulates: regulates protein secretion
Child terms with annotated genes: negative regulation of protein secretion (28); positive regulation of protein secretion (48); regulation of insulin secretion (61); regulation of Wnt protein secretion (2); regulation of adiponectin secretion (1); regulation of secretion of lysosomal enzymes (1); regulation of renin secretion into blood stream (3); regulation of matrix metallopeptidase secretion (1)
